Organism: Mus musculus (genes given as human orthologs)
Source: ChEA3, literature ChIP-seq library
Content: genes bound by the factor in one published ChIP-seq study

Putative targets (941):
AARS2 ABCA2 ABCB8 ABCC1 ABHD15 ABHD2 ABI3 ABLIM3 ACADM ACOD1 ACOX1 ACOX2 ACSL1 ACTR3 ADAM23 ADAMTS10 ADAMTS14 ADD3 ADGRE4P ADGRG1 ADGRG3 ADGRL1 ADIPOR1 ADRA2A ADRB2
AFF4 AGAP2 AGPAT3 AGPAT5 AGR2 AGTR1 AHDC1 AIP AIRN AK1 AKAP5 ALAD ALDH16A1 ALDH1L1 ALOX5AP AMDHD2 AMZ2 ANGPTL2 ANGPTL4 ANK1 ANKRD13A ANKRD27 ANKRD54 ANKRD61 ANKRD9
ANKZF1 ANTKMT ANXA9 AP1M1 AP2A1 AP3B1 APOC2 APOL6 ARFIP1 ARHGAP15 ARHGAP30 ARHGAP9 ARHGDIB ARHGEF2 ARID1A ARID3B ARID5A ARL6IP5 ARL8B ARMC3 ARMC7 ARMC9 ARNT ARPC3 ARRB1
ARRDC5 ART4 ARTN ASIC1 ASIC4 ASPHD2 ASPM ATAD5 ATF6 ATG4C ATIC ATP10A ATP13A2 ATP1B1 ATP2A3 ATP6V0A1 ATP6V0A2 ATP8A2 ATXN10 AUH AXL B3GALT5 B3GNT2 B3GNT6 B3GNT7
B4GALT7 B9D2 BABAM2 BAK1 BANP BAX BCDIN3D BCL2L1 BCL3 BCL9L BEND4 BHLHE40 BID BIN3 BMP8A BNC1 BOLA2 BPGM BRAP BRCA1 BRD2 BRINP1 BTBD19 BTNL9 C5AR1
CABP1 CACNG1 CAGE1 CALM1 CALR CAMK1G CAP2 CAPN10 CAPRIN1 CARD10 CARS1 CARS2 CATSPERD CCDC12 CCDC138 CCDC32 CCDC83 CCL1 CCL3 CCL7 CCND3 CCNT2 CCR10 CCR2 CCR7
CCS CD244 CD276 CD34 CD3D CD48 CD81 CD84 CDAN1 CDC42EP1 CDCA5 CDH12 CDH16 CDH5 CDHR4 CDKN2D CEBPE CELA1 CENPO CENPU CEP68 CEP70 CERS2 CERS4 CERS6
CFAP45 CFC1 CHAF1A CHD9 CILK1 CIRBP CISD2 CISD3 CITED2 CKS2 CLEC1A CLEC4D CLEC4G CLIC1 CLIC4 CMTM7 CNBP CNOT8 CNR2 COG3 COG6 COLQ COMMD1 COMMD7 COPS4
COPS7B COTL1 CPA5 CPB1 CRACR2A CRADD CREB3 CREB3L1 CREBBP CREG2 CRLF2 CRYBA4 CSF2RA CSF2RB CSNK1G2 CTSD CUEDC1 CXXC5 CYB5R1 CYP8B1 CYTH4 CYTIP DAD1 DAP DARS2
DCAF6 DCAKD DCTPP1 DDC DDIT3 DDX18 DEF6 DENND2C DEPDC1B DERL2 DEXI DHCR24 DHRS3 DLGAP2 DLGAP5 DLL4 DMWD DNAJB1 DNAJC16 DNAJC28 DNTT DOCK8 DOHH DOK2 DPM1
DRC5 DRC7 DTX2 DUS3L DUSP12 DUSP2 DUSP4 DUSP6 DYNLT4 DYRK3 E2F2 EAF1 EDC4 EEIG2 EFCAB7 EFCC1 EGFL7 EGLN3 EGR1 EHBP1 EHD2 EHMT2 EIF1 EIF4H EIF5A
ELK1 ELMO1 ELP2 EMB EMP3 ENPP7 ENTHD1 EPHA1 EPHB2 EPRS1 ERMN ERN1 ESYT1 ETNK1 ETV3 EVL EYA2 EZH1 F11R F2R F2RL2 F2RL3 FADS1 FADS2 FAM107A
FAM107B FAM117A FAM163B FANCC FBRS FBXL2 FBXO9 FBXW5 FCER1G FCGR3A FCRLB FDFT1 FFAR2 FHL3 FILIP1 FKBP1A FLOT1 FLYWCH2 FMNL1 FNBP1 FNBP1L FOS FOXP4 FOXRED2 FOXS1
FTH1 FUT7 GAL3ST2 GALR2 GALR3 GARIN1B GAS2L3 GAS7 GBX1 GCNT2 GCNT4 GFI1B GFOD1 GGCT GGNBP2 GGT1 GIMAP6 GLRX5 GMEB1 GMFG GNA11 GNAQ GNL2 GP1BA GP9
GPAA1 GPAM GPATCH8 GPR25 GPR39 GPSM1 GPSM3 GRAP2 GRB10 GRHL2 GRHPR GRM4 GRN GSG1 GSR GTF2IRD2 H2BP2 HAAO HACE1 HAGH HAVCR2 HAX1 HCFC2 HCST HDAC3
HDGF HDHD2 HEXIM2 HGFAC HHEX HM13 HMGA1 HMGA2 HNRNPH3 HOMER3 HORMAD2 HSPBP1 HTR2A ICA1 ICAM2 IER5L IFITM5 IFNA13 IFNAR2 IFNGR2 IFRD2 IGSF5 IGSF8 IL10 IL10RA
IL12RB1 IL17RA IL1R1 IL20RA IL21R IL9R IMPDH2 ING5 INO80C INPP5D INSIG1 IQGAP2 IRAG1 IRF9 ITGA5 ITGAD ITGAL ITGB3 ITGB7 ITIH5 ITLN1 ITPR2 JAG2 KAT2B KAT5
KAT6A KCNMB1 KCTD10 KDM5A KIF17 KIF9 KISS1R KLHL22 KLRK1 KMT2E KRTCAP2 LAPTM5 LAT LAT2 LCP2 LGALS1 LIAS LIF LILRB4 LIMD2 LIPE LMF1 LONRF2 LPCAT2 LPIN1
LPO LPXN LRP8 LRRC27 LRRC32 LRRFIP1 LRRFIP2 LRRN4 LSR LSS LST1 LTC4S LY6G6F LYL1 LYST MAD2L1BP MAF1 MAFK MAGIX MAP3K2 MAP3K5 MAP3K6 MAP4K2 MAP4K4 MAPK11
MAPK12 MAPK14 MAPK4 MAST2 MATK MC1R MCCC2 MCFD2 MED10 MED20 MED29 MEF2D MICAL1 MIEF2 MIR142 MIR182 MIR26B MIR7-2 MIR762 MIRLET7I MKRN2 MMP14 MMP9 MOB1B MOB3A
MPO MPST MRPL30 MRPL37 MRPL45 MRPL52 MRPS18A MRPS31 MSH6 MSRB3 MTMR14 MTPAP MXD4 MXRA8 MYH3 MYO19 MYO1F NAGLU NANS NCAPD3 NCEH1 NCOA4 NDC1 NDUFB10 NDUFS2
NEURL1B NEURL3 NFATC4 NFKBIL1 NGLY1 NIBAN2 NME1 NMU NOMO1 NOP2 NR1H4 NR1I3 NRGN NRSN2 NSFL1C NSMCE1 NSUN2 NT5C2 NT5DC3 NUB1 NUDT7 NUP155 NUP160 NUP50 NWD1
NYNRIN NYX OASL OBSCN ODF4 OGFOD2 OIT3 OLIG3 OPA1 OPLAH OPTC ORAI2 OSCAR OTOP1 P2RX1 P2RX7 P2RY14 PADI1 PADI2 PAFAH2 PAK4 PALLD PAN3 PANK1 PAOX
PAQR7 PARP16 PAX8 PCTP PDCD1 PDE10A PDE4D PDE6C PDGFB PDGFRB PDLIM2 PDRG1 PDZK1IP1 PF4 PGAM1 PGM1 PHETA2 PHF20L1 PHF5A PHLDB3 PI16 PIGL PIGP PIGQ PIM1
PIP5K1A PISD PKDCC PKIG PKNOX1 PLEKHA4 PLEKHG5 PLEKHM3 PLEKHO2 PLG PML POFUT3 POLG2 POLR2A POLR2E POPDC2 PPCDC PPIF PPP1R12A PPP1R9B PPP2CB PPP2R3A PPP6R1 PPP6R2 PRF1
PRKAG2 PRKCSH PRKD2 PRKRIP1 PRNP PROCR PROKR1 PRR3 PRRC1 PRTN3 PSD4 PSMC1 PSMD13 PSTPIP1 PTGDS PTGER3 PTP4A3 PTPN18 PTPN22 PTPN7 PTS PTTG1IP PUF60 RAB11FIP3 RAB19
RAB25 RAB38 RAB4A RAB7A RAB8A RABEP2 RABL2A RAC1 RAD51C RALB RAMP1 RANBP3 RAPGEF6 RAPSN RASAL1 RASGRP2 RASGRP4 RASSF6 RBBP5 RBL2 RBP2 RCN3 RCOR1 RDH13 RELT
RETREG2 RFC2 RFWD3 RGS1 RGS14 RGS2 RHAG RHBDD2 RHOG RICTOR RIPOR1 RIPOR2 RNASE4 RNF166 RNF180 RNF220 RNMT RNPEP RPL14 RPL18 RPL37 RPP25 RPS6KA2 RPS9 RPTOR
RRP8 RSBN1L RTKN RUMY1 RUNX2 S100A10 S1PR4 SACK1F SAPCD1 SARAF SASH3 SBF2 SCAMP2 SCAMP5 SCARB2 SCMH1 SCN11A SCOC SCRIB SCUBE1 SDCCAG8 SEC16B SEC22C SEC31A SEMA4F
SENP6 SEPHS2 SERGEF SERPINB10 SERPINB2 SETX SGCB SGF29 SGIP1 SH2B1 SH2B3 SH2D3C SH3BGRL3 SH3BP1 SHROOM3 SIK1 SIK3 SIKE1 SIT1 SLA2 SLAIN2 SLC11A1 SLC15A3 SLC16A14 SLC17A2
SLC18A2 SLC1A3 SLC20A1 SLC22A3 SLC22A8 SLC24A3 SLC25A51 SLC26A11 SLC26A9 SLC32A1 SLC35B4 SLC35E2A SLC36A3 SLC41A3 SLC44A3 SLC6A4 SMG1 SNHG10 SNORA16A SNORA17A SNRNP200 SNRNP25 SNRNP35 SNRPC SNRPE
SNX27 SOD2 SOX4 SOX5 SPCS3 SPESP1 SPNS1 SREBF2 SREK1IP1 SRI SRM SRP68 SSH1 SSRP1 SSTR2 ST3GAL2 ST8SIA1 STARD10 STAT3 STAT4 STIP1 STK10 STK25 STK38 STK4
STK40 STOML1 STRBP STX1A SUCNR1 SUGP2 SYPL1 SYTL1 TACO1 TAOK3 TAP2 TAX1BP1 TBC1D1 TBC1D30 TBC1D31 TBC1D9B TBCB TBCC TBKBP1 TBL1X TBL3 TBX21 TCF12 TCN2 TCTN1
TEX9 TFEB TGFB1 TGFBI THOC1 THSD1 TIE1 TIPE2 TLE3 TLE6 TM9SF4 TMBIM4 TMCC3 TMCO1 TMEM131 TMEM135 TMEM167B TMEM184A TMEM203 TMEM222 TMEM236 TMEM53 TMEM87A TMEM9 TMOD2
TMSB4X TNF TNFRSF13C TNFSF14 TNIK TNIP3 TNK1 TNK2 TNNT1 TOGARAM1 TOP3B TOX2 TPD52 TPK1 TPM4 TPST2 TRAF2 TRAPPC9 TREM1 TREML1 TREML2 TREML4 TRERF1 TRIAP1 TRIM17
TRIM26 TRIO TSPAN2 TSPAN32 TSPAN4 TSPYL3 TSPYL4 TTC1 TTYH3 TUBA4A TUBA8 TUBB2A TXNDC8 TXNIP UAP1L1 UBA7 UBC UBE2F UBE3B UBXN11 UBXN2A UGCG UGGT1 UNC13A UPP1
USP10 USP39 USP40 VAMP8 VASP VAV1 VMA22 VPREB1 VPS33B VPS37C VPS50 WBP2 WDR13 WDR5 WDR90 WNK1 WNK4 XCR1 XKR5 XKR7 XPR1 YPEL5 ZBED4 ZBTB3 ZBTB34
ZBTB8B ZBTB9 ZC3H12A ZCCHC2 ZCCHC24 ZCCHC4 ZFAT ZFP1 ZFP36L2 ZFPM1 ZMYND8 ZNRF2 ZNRF4 ZSCAN10 ZSCAN2 ZYX

Experiment (factor, PMID, method, cell type, species): RUNX1 20887958 CHIPSEQ HPC7 MOUSE
